Organism: Mus musculus
Source: TFLink, small- and large-scale evidence (part 1 of 2)

Targets (7013):
Atg16l1, Sox5, Adprs, Ctu2, Skil, Cfap97, Carf, Selenof, Ndufa5, Paip1, Ndufa11, Pelo, Amz2, Itpkc, Cdc45, Rrp9, Rgp1, Hdac11, Fbxl9, Acss2, Brd8, Slc26a6, Tmem141, Med8, Mt-Cyb,
Acat2, Ppil2, Klk1b4, Mrps15, Sart3, Rpa3, Ager, Nrm, Atxn1, Rev1, Gbp7, Metrn, Arpc3, Abcd2, Sox15, Vcam1, Mrpl39, Ifrd2, Rem2, 2700049A03Rik, Brap, Nploc4, Dhps, Trim45, Atg4c,
Cpsf6, Slc38a4, Mtg2, Cdk7, Atn1, St6galnac6, Ccdc127, Il15, Ube2c, Lin37, Pinlyp, Tefm, Gm11175, Macrod1, Elmod3, Napg, Igkv8-18, Amigo2, Sowahc, Lsm11, Zscan12, Ifngr1, Creb3, Ldlr, Katnb1,
Hectd1, Adam15, Psenen, Ankrd54, Pcgf6, Gm10203, Etfb, Smpd5, Tbx18, Immt, Snrpa, Gzf1, Lamp1, Cfap119, Tle5, Abcg5, Mpp7, Dnajc16, Tcp1, Tceal8, Isoc2a, Wdhd1, Sri, G0s2, Noxo1,
Socs3, Bclaf1, Dglucy, Mrps35, Afp, Slc25a28, Ubap2, Chac2, Cnn3, Zfp341, C1rl, Misp, Nr3c2, Trappc2b, Dzank1, Dcbld2, Bcl2l1, Ublcp1, Cdc40, Rdh5, Bbox1, Ncdn, Atp6v0a2, Adh4, Homer1,
Ogfod2, Edem3, Fam76b, Plekha8, Cdc73, Adamts17, Sfrp1, Tmem258, Hnrnpul2, Paip2b, Ppp4r4, Acyp2, Tmem179b, Gm38303, Cep57l1, Apip, Epha7, Tmem59, Cntd1, Tk2, Exosc3, Fbxo45, Rnf213, Lmo4, Ndufs4,
Cops8, Tmc1, Glyctk, Cfap184, Tlr2, Anxa4, Suox, Nelfe, Ccna2, Cdc26, Fbxo31, Polr2i, Zfp605, Arfgef1, H1f3, Ifit1bl2, Lemd3, Pin4, Leprot, Rpl10a, Deptor, Eci1, Cyp4a14, Agps, Flvcr1,
Slc29a2, Slc6a21, Slc4a9, Utp3, Rbis, Zfp949, Spsb4, Gng7, Apex2, Tnik, Rpl41, Sult2a5, Tet2, Psmb2, Ago3, Zfp169, Atp2c2, N4bp2l2, Zer1, Ca14, Gpx1, Slc17a2, Mgat1, Mrpl53, Ccar2,
Pabir2, Ap1g1, Tsga10, Zfp184, Pgpep1, Phf8, Bbs9, Agl, Leng1, Igf2r, Ccdc9, Rab1a, Slc39a10, Zfp62, Hectd2, Gm42715, Gimd1, Arhgap42, Usp6nl, Psen2, Eif3i, Ash1l, Prrc2a, Proser3, Mrap,
Trim62, Trim13, Nr1h4, Ncstn, Afg2a, Thra, Mlf2, Fdxr, Ugt1a5, 5730522E02Rik, Gm10382, Hnrnpa1, Vrk2, Hsf2, Dcaf12, Ncaph2, Rbm28, Klkb1, Sptlc2, Sinhcaf, Mtarc2, Zfp764l1, Jkamp, Zfp960, Pon1,
Eno2, Gucy1b1, Ddx60, Gpn2, Dnajc15, Nr5a2, Gm21992, Arpc2, Aspm, Slc25a47, Nostrin, Snapc2, Mosmo, Nipsnap3b, Gm43552, Slc27a5, Bri3bp, Opn3, Tmbim1, Slc23a3, Cdk1, Ogt, Qtman, Tbc1d9, Slc35a4,
Camk1d, Brat1, Bloc1s5, Lce1g, Tomm40l, Zwilch, Eef1a1, Mtmr12, Chst4, 1700086D15Rik, Bicd2, Rai14, Gpkow, Or1i2, Psmd1, Gpi1, Ccdc30, Rarres2, Gm973, Zfp219, Zc3h13, Tmcc1, Nfyb, Cyp2c39, Stra6l,
Gps1, Manea, Cspp1, Crhr2, Spata31e2, Sqor, Usp31, Fance, Zfp369, Akap10, Mtch1, Mtx2, Rdm1, Sft2d1, L2hgdh, Sigmar1, Hsf4, Snap23, Igfbp1, Mrpl16, Zfp759, Unkl, Ruvbl2, Myo5b, Rab4b,
Pik3r1, Trim34a, Hnf1a, Lmnb1, Usp1, Tpmt, Fbxo36, Rapgef6, Ankrd17, Lsg1, Arhgef26, Ca11, Gtpbp3, Wdfy1, Pdzk1, Nsd2, Lipi, Pgd, Or12d2, Yeats4, Rnf216, Siglecl2, Baz1a, Ilf2, Trappc10,
Pip5k1c, Eif5, Usp3, Hip1, Slc39a13, Exosc1, Nifk, Scpep1, Dhrs1, Hc, Orc6, Hdac8, Vcf2, Tmem11, Npb, Yme1l1, Oxsm, Zbtb41, Nkain1, 9130213A22Rik, Irf1, C1qtnf1, Kcnmb3, Paf1, N4bp2l1,
Vmn1r4, Irgq, Nutf2, Snrnp25, Syce2, Dnpep, Dzip1l, Tecr, Gm21149, Anapc5, Mogat1, Oplah, Dctn3, Slco1a4, Abhd10, Cyp2g1, Pik3ap1, Pum1, Arsk, Ctso, Zmym4, Eea1, Mef2a, Foxf1, Gnb4,
Ehbp1, Rsbn1, Adcy3, Drg1, Rchy1, Slc35d2, Cdk16, Rundc3a, Sik1, Tmem125, A530016L24Rik, Adap2, Slc22a30, Crtc2, Cilk1, Syt2, Zbtb10, Cul3, Znhit3, Slc30a6, Cenpf, Suds3, Ghrl, Sdr42e1, Cramp1,
Dr1, Shisa5, Borcs6, Smim14, Rfk, Gse1, Dop1a, Smoc1, Polr1h, Nudt3, Eif4b, Tmem170b, Mkx, Pabpc4, Rcc2, Rorb, Gne, Pls3, Nipal3, Pde4d, Krt4, Gm9918, Cnot6l, Stard8, Gm4861,
Rnf111, Kdm6a, Spink4, Ppp2r2a, Vmn1r184, Fgf1, Col6a6, Commd3, Leprotl1, Parp2, Rab3a, Igkv4-68, Dph3, Cyp2j5, Tcta, Chchd7, Bcl9, Tlcd3b, Nlgn1, Dhdh, Slirp, Fam107b, Slc23a1, D7Ertd443e, Gpld1,
Pafah2, Sae1, Gm10719, Mpp2, Lamtor5, Hpf1, Ston2, Ap4s1, Zc3h18, Cenpu, Timcc, Acaa1a, Tent5b, Kif13a, Slc25a26, Tbpl2, Arl2bp, Il6ra, Ptges3l, Zbtb39, Alg8, Spin4, Mzf1, Usp54, Arhgap6,
Mat1a, Mief2, Taf1d, Stk40, Slc35f2, Srpk2, Mocs1, Habp2, Mfge8, Cnmd, Mmgt1, Tspan9, Smarcc1, Pigr, Gask1a, Mis12, Zfp738, C4b, Ap1g2, Odad3, Igfl3, Taf15, Fbxl5, Hmgn2, Plekha4,
Fbxo9, Prdx2, Steap1, Kcmf1, Gnai2, Slc25a45, Tdrp, Selenos, Cnnm3, Cmtm8, Zfp729a, Amt, Zc3h14, Slc16a7, Praf2, Hsd3b2, Parp3, H2bc21, Nek7, Entpd1, Cdca3, Slc10a3, Rpgrip1, Bri3, Gm12695,
Zfp830, Trappc11, Cfh, Ubxn1, Hadha, Gm27021, Desi1, Efl1, Ppp5c, Alg9, 4930455H04Rik, Unc93b1, Atp10b, Cep350, Slc2a3, Stradb, Tnpo3, Slc9a7, Poc5, Nf1, Prl5a1, Ddx52, Slco2a1, Ino80e, Dtd1,
Bmp8a, Serinc3, Cops5, Spred3, Gpx5, Nucb1, Zfp454, Ndufaf3, Rgs6, Ube2i, Ankrd22, Rwdd4a, Rab17, Dst, Nme9, Adrm1, Hao1, Nr5a1, Thnsl1, Sult2a7, Cyhr1, Ostm1, Fip1l1, Ppfia3, Smim18,
Ift81, Prdm13, Gm20547, Poglut1, Rnaseh2c, Plg, Cdc34, Cebpa, Lap3, Pkp4, Mief1, Il11ra1, Pros1, Dixdc1, Fez2, Mob4, Urah, Fuom, Man2a1, Nrip1, Lyrm2, Map2k4, Acsf2, Tmem144, Fam3b,
Oxr1, 4833439L19Rik, Spg11, Sdc1, Ubxn10, Ruvbl1, Appbp2, Tox4, Zswim3, Tmem87b, Zscan22, Dclk2, Tmprss11a, Ddx11, Ahcy, Maf1, 4933430I17Rik, Slc38a7, Dhx16, Tcf7l2, Tuba4a, Kifap3, Nrbp1, Fis1, Plekha6,
Abhd2, Ces1b, Calr3, Tjp3, Zfp281, Szrd1, Cc2d2a, Rpl27a, Rxrb, Rps29, Son, Insr, Rccd1, Ykt6, Cuedc2, Carnmt1, Aen, Nek4, Cep170, Rtl6, Abca7, Pds5b, Lrig1, Ak8, Phc2,
Mis18a, Ddias, Mon2, Pfkl, Cbx1, Rplp0, St6galnac2, Spns2, Erh, Paxip1, Esyt1, 2310033P09Rik, Apcs, Smcr8, Btbd16, Esrp2, Naa80, Ctsw, Aqp8, Nr0b2, Wasl, Ganab, Hyi, Cyth2, Fgfr1,
Rdh1, Dbp, Irf6, Myo15b, Cntn2, Cutc, Rab3gap1, Phtf2, Zfp473, Hemk1, Lipt1, Zfas1, Epo, Bop1, Apbb2, Abcb11, Metrnl, Ddit4, Smn1, Stard13, H2ac7, Trim41, Samd8, Tbce, Gpr137c,
Grb2, Abcd3, Rdx, Abcg2, Cyp1a2, Mrpl23, Gpatch11, Il33, Lrrc61, Klhdc1, Zfp354b, Ugt2b36, Snx12, Mesp2, H2ac18, Knop1, Rptor, Mrpl34, B4galt5, Ufm1, Dlgap4, Brpf3, Mrm1, Ndufs8, Pank2,
Tmem147, Ppp2r5c, Gpr39, Hykk, Rpl11, Pnpla7, Pdk2, Arb2a, Chdh, Gimap4, Gsta2, Rab5c, Synj2bp, Slc4a4, Msh3, Slc13a4, Dhx38, Stx3, Ndufa1, Fzd5, Dimt1, Taf8, Als2, Nup50, Atf6b,
Mocos, Pomt2, Nasp, Zbtb6, Gm10840, Dmgdh, Copz1, Tars1, Fanca, Selenoi, Cfap61, Tango2, Pif1, Eftud2, Kank2, Cdkl3, Acot4, Ric8a, Dctn6, Cdhr18, Aacs, Mrpl18, Raph1, Ninl, Rcbtb1,
Mybbp1a, Eif3f, Sephs1, Chrna10, Naa20, Fam161a, Uxt, Foxp2, Cfap126, Tbl1xr1, Htatip2, Slc22a27, Arhgap20, Pygl, Ylpm1, Gltp, Defb1, Slc25a25, Tmem115, Nup155, Rps6kb1, Gm4707, Fancm, Ube2d3, Rap1gap,
Psmd11, Acad9, Ubac2, Rgs8, Cdcp1, Tesk1, Rpl13, Dusp19, Abhd14b, Larp1, Mrps25, Hdgfl2, Gm29609, Stoml1, Cdk9, Chchd1, Dctn1, Pid1, Tie1, Gbp10, Mef2c, Rgs3, Cript, Arhgef19, Bub3,
Gm20708, Degs1, Acvr2a, Fech, Plin2, Tsc22d3, Retreg1, Atp5f1d, Gstt1, Spint2, Tent5c, Mapk7, Mdm4, Snx7, Cnbd2, Slc35f5, Rab3gap2, Ghitm, Ptges3, Gpn1, Mat2b, Rfc1, Adtrp, Ptdss2, Serpina5,
Abi2, Dennd1b, Dbt, Stap2, Nptn, Lcor, Zfp239, Vdac1, Fam20b, Gm10999, Wdtc1, Bap1, Sigirr, Mia2, Pde7b, Psmb7, Txn2, Inhca, Comt, Mapkbp1, Hsd17b13, Itih4, Srsf4, Azin1, Pctp,
Slc22a29, Lin7c, Mapre1, Cab39, Gm10642, Lars1, Ube2g2, Gpalpp1, Il12rb1, Chp1, Rhoa, Egfl7, Rhot2, Syce3, Itm2c, Atp5f1c, Ttc7, Mettl26, Tnfrsf9, Gpr155, Dlat, Ugt1a1, Heatr5b, Actn4, Ankle2,
Rgma, Slc25a21, Tmem242, Dnal4, Rpl18, Epc1, Gpcpd1, Rp2, Aldh5a1, Emilin1, Psmc5, Slc16a12, Ces1e, Ranbp3, Clrn1, Ggnbp1, Smg8, Rab30, Rgl3, Rars2, Cnnm1, Nol8, H2ac4, Lrba, Arhgap19,
Gm21958, Calr4, Angptl4, Zeb2, Ddx24, Gnb1, Dram2, Rnf166, Gnb2, Hbs1l, Ap2a1, Rxrg, Timm10, Pm20d1, Yap1, Mrpl43, Aldh1l1, Zfp597, Cnga1, Top6bl, Ppp6c, Calm3, Shpk, Dusp23, Apeh,
Rhob, Fndc4, Akr1d1, Nqo2, Riok3, Rabl3, Cdca8, Irf2, Sfrp4, Sec24b, Akap7, Upf1, Dcx, Tmem67, Wdsub1, Fam72a, Nfkbia, Rapgef2, Ddx3y, Pias4, Taf1a, Kifbp, Kynu, Cped1, Zfand2a,
Tmed6, Rpl12, Zfp11, Nup160, Slc30a10, Ttc13, Dap3, 4931429L15Rik, Mfsd1, Fmo2, Bivm, Zfp28, Gm29394, Papss1, Amer1, Creld1, Gsta3, Slc39a3, Klhl23, Aldh16a1, Prdx5, Prune1, Larp4b, Atg7, Hook3,
Slc37a3, Or2t44, Ube2a, Prdm10, Slc10a1, Shc4, Itpr1, Polr2b, Ak1, St8sia1, Pnpt1, Ccnl2, Fasn, Slc37a4, Slc35b2, Kif11, Mustn1, Usp19, Npepps, Etv5, Cdk5rap3, Akirin1, V1rd18, Pitpnc1, F7,
Stk26, Cox19, Epas1, Golgb1, Tmt1a, Fdxacb1, Fgl1, Kif5c, Prim1, Ccdc107, Cd3g, Zfp40, Bphl, Bhmt, Btd, Nadsyn1, Psmd9, Mctp2, Gm5141, Gtf3c1, Arhgap33, Atp13a3, Cnot1, Gla, Kif20a,
Soat2, Snx11, Nsfl1c, A2m, Abl1, Metap1d, Zfp764, Aida, Zfhx4, Trip12, Ptbp2, Bbs10, Lipc, Lpxn, Tpra1, Ttll4, Bag6, F8a, Polr1f, Pfdn4, Map3k14, Bmi1, Serping1, Mastl, Btrc,
Derpc, Simc1, Gm29133, Anks1, Spef1, Mtmr4, Khsrp, Stimate, Ociad1, Tada2b, Eif2ak3, Sult2a3, Lrrtm3, Tgif1, Pawr, Mtcp1, Harbi1, Acp6, Nhlh2, Foxj3, Vamp4, Arhgap32, Fam53b, Gm26566, Tlr11,
Mcur1, Pcyt1a, Surf6, Slc17a4, Angptl8, H2-T22, Aox3, Rbp1, Isoc1, Slc16a11, Adnp2, Ppp1r10, Commd4, Fzd1, Tspan31, Stap1, Slc26a5, Nup58, Fam98b, Mro, Rbm26, Mup7, Ecd, Trip4, Pkn1,
Ppp1r35, Cavin2, Ndst3, Tlcd1, Rogdi, St3gal5, Nudt17, Gckr, Sncb, Pogz, Efcc1, Dstyk, Arhgdig, Inf2, Axin2, Slc4a1ap, Spopfm1, Srprb, Npy1r, Cep55, Khdc4, Peli1, Map4k4, Vasp, Pigb,
Gm5148, Ark2n, Ap5z1, Got2, Slc41a1, Igfbp4, Icam4, Nup107, Ighv1-37, Cbfa2t2, Fancd2, Avl9, Cd151, Uqcrfs1, Sil1, Armc1, Txlna, Cyp2c67, Cdk2ap2, Snx8, Dnajc4, Sbf2, Gbp6, Lmln, B9d1,
Olfml3, Mocs2, Zcchc10, Lgals3bp, Vmn2r89, Ccdc43, Mrps22, Dhx36, Tmx1, Ptma, Tgfbrap1, Stom, Saa2, Aldh1a1, Dcps, Adam10, Sox9, Flii, Exosc2, Cyp2c69, Wrnip1, Elf3, Pex1, Lamp2, Mplkip,
Wnt9b, Ppme1, Derl2, Pi4kb, Serpind1, Mtmr11, Gcat, Tnip2, Zfp418, Nbdy, Ppp1cb, Ryr2, Tcf7, Prkag3, Rffl, Etnk2, Ncald, Stx18, Parp4, Arhgap25, Mettl8, Met, Tm4sf4, Nup35, Or11g7,
Birc3, Map2k7, Elovl5, Ccdc38, Pla2g12b, Rrp7a, Slc51b, Ano7, Adarb1, Ddx39a, Eef1g, Ssh3, Alas1, Ppp2r3d, Sesn1, Zfp975, Cep41, Magi3, Slc46a1, Chd2, Sf3b1, Chek1, Pygm, Atp5f1b, Gorasp2,
Tnfrsf10b, Mrpl35, Id3, Dffb, Lnpep, Map2k6, D130043K22Rik, Sgsm2, Zcchc8, Eif2d, Pdia3, Knl1, Tmem178, Pex26, Mmp24, Sft2d2, Golga2, P2rx3, Gm20441, Cops4, Atp5pf, Or13c7b, Ell3, Slc37a1, Gbf1,
2310057M21Rik, Macir, Polr2f, Saal1, Ldhb, Sec23ip, Ovgp1, Morf4l2, Chst12, Kctd10, Srsf10, Mto1, Kcnk5, Plin3, Ift172, Akr1c14, Emsy, Tmem230, Mettl6, Mrps30, Or5b107, Bach2, Slc4a2, Zswim4, Taar8a,
Asnsd1, Abraxas1, Fbxl3, Zc3h4, Gatad2a, Sdhaf2, Shmt2, Tdrd3, Ufd1, Zfand5, Sfr1, Coa4, Dcaf10, Mindy2, Fig4, Morc2a, Rbm19, Rusf1, Kank1, Tshz1, Setd1a, Csnk2b, Fzd4, Slc9a6, Snx21,
Pitpnb, Fhip1b, Phip, Hpd, Catsper2, Pdcd4, Mstn, Atp6v1e1, Galnt15, Hdac6, Vta1, Mrps7, Rpl22l1, Klc2, Atp10d, Tmem102, Rassf7, Snx32, Plxnb2, Ube2k, AI182371, Rab5a, Cfap97d1, Mtnd2, Or9i1,
Cacna2d4, Erp27, Gm28042, Slc61a1, Abcb1a, Tmem63b, Galr3, Ywhaq, Rdh16f2, Thap12, Ralbp1, Tmem50a, Slc35b1, Mup13, Ctnnbl1, Tff1, Nrn1, Adora1, Cd248, Hnrnpa3, Umps, Mst1, Igkv4-53, Serpini1, Fam3a,
Zfp428, Smu1, Zkscan6, Ppfibp1, Napb, Akr1c13, Cyp3a25, Msl1, Nfkbiz, Agrn, Rpl30, Cyp26a1, Gm10837, Mlst8, Kiss1, Washc3, AY074887, Snrk, Miga2, Atp6v1a, Akirin2, Rfc5, Sgip1, Snx4, Exosc7,
Pcdhb13, Tspan32, Fam220a, Chic2, Or8k20, Cdk10, St8sia2, Ppil1, Dyrk3, Apc2, Apoa5, Letmd1, Mrpl54, Cenpl, Spata3, Coa6, Tstd1, Arpc1a, Tmbim4, Nanp, Il1rap, Psma3, 1810010H24Rik, A830031A19Rik, Gpr19,
Zfpm1, Vps25, Golph3l, Pomp, Bcorl1, Lrrc28, Nhsl1, Rras, Triap1, Ipo4, Stxbp5, Slc66a2, Map7d1, Tspan13, Ly6g6c, Zfp983, Prss55, Nipsnap1, Tmem98, Cul4b, Shld1, Stat5a, Srebf1, Vma22, Zfp677,
Anapc11, Ccdc28a, Lca5, Agxt, Ubr3, Ppp1r21, Mxd4, Ash2l, Arhgap12, Uqcrb, Vill, Spcs3, Zfp157, Zfp46, Mpv17, Zfp395, Slc39a9, Nek11, Tpx2, Zfp800, Casr, Mid1, Nxt1, Pcyox1l, Suv39h1,
Mavs, Mkrn3, Dars2, Zdhhc16, Ubap1, Ola1, Arfgap1, Ppdpf, Pbx1, Fkbp7, Srl, Col18a1, Lpcat3, Triobp, Svbp, Gm42420, Ces1g, Idh3b, Nrep, Hs3st3b1, Naaa, Ak5, Sephs2, Dhx35, Cpe,
Mettl1, Sult2a1, Gm11084, Cnot4, Rnf141, Baz1b, Marchf3, Rph3al, Nisch, Cfap57, Elp3, Dexi, Klrg1, E030025P04Rik, Anks1b, Gtf3c6, A830005F24Rik, Rsu1, Xrcc1, Akr1c6, Nkiras2, Rad51ap2, Mpdz, Plscr1l1, Klhl20,
Itgb1bp1, Ptrhd1, Osbpl3, Hspb6, Trmt11, Oma1, Kbtbd6, Or4p19, Rmi2, Gpatch2l, Gpatch3, Trim27, Ssu72, Blvra, Erlin1, Tead2, Ezh2, Gk, Ikbke, Ilkap, Sec24c, Fn1, Cyp4v3, C2, Ep400,
Tmem53, Cryzl1, Lasp1, Nmnat1, Elp1, Thrap3, Zc3h3, Kalrn, Atxn7l1, Fgd6, Osbpl7, Atpaf2, Abat, Retreg3, Zfp174, Nat8f1, Gatad1, Kif16b, Acsm2, Apoo, Cnot3, Rbm12b2, Zfyve16, Bmp2k, Bscl2,
Rnpepl1, Kdelr1, Med14, Optn, Coq3, Clhc1, Prkcz, Nono, Vkorc1, C1qc, Cenpp, Cnih4, H6pd, H2ac22, Meak7, Ceacam20, Rbl1, Raf1, Colq, H2ac21, Wwp1, Dcaf1, Creld2, Pdgfra, Dock9,
Ninj2, Acsl5, Ocln, Pex3, Msrb2, Drc3, Mtr, Lrch1, Trpm8, Rps13, Timm9, Pex11g, Dync1i2, Mboat2, Rgs14, Xpnpep3, Glce, Ythdf3, Sorbs3, Gbp11, Ap1ar, Slc1a4, Abitram, Zmym6, Pigf,
Hivep3, Garnl3, Zmynd11, Strap, Washc1, Lysmd3, G430095P16Rik, Tmem33, Eif2b2, E2f5, Vegfa, Ipo11, Rnf31, Cebpb, Drosha, Hspa14, Lrrc8d, Pes1, Gm20521, Mob3a, Tbrg1, Rybp, Cap1, Phax, Tmem219,
Ndufv2, Mcf2l, Daxx, Zfp236, Aldh8a1, Tpr, Crat, Ypel4, Sirt4, Mrps16, Rnf114, Dusp4, Rpl21, Prtn3, Apex1, Sbno1, Ccser2, Slc46a3, Nudt7, Plscr2, Clptm1l, Sucla2, Asic5, Tmem248, Acbd3,
Nup85, Hmbox1, Dnm2, Pfkfb3, Cactin, Slc25a19, Smad7, Sec22b, Prmt3, Psph, Nr2c2, Snhg16, Acad12, Fah, Gmfg, Fxr2, Mrps33, Tnfrsf21, Cep85, Ddb2, Kdm8, Pfn1, Ces1c, Bcl10, Or52n3,
Hmgb3, Icam2, Ndel1, Eif4ebp2, Stxbp6, Zfp952, Synm, Slx4ip, Ppp2r1b, Rbbp6, Cpn2, Fry, Drd3, Nudt1, Eif4a1, Pfn2, Acbd5, Cisd1, Rtel1, Pla1a, Tbc1d17, Dcun1d3, Jmjd7, Mbd4, Or8k53,
Hpn, Sack1d, Lzts2, A730061H03Rik, Sgo2, Slc47a1, Vav2, Dusp1, Polr3a, Parp11, Trim30d, Slc29a1, Cfhr1, Pja2, Rps23, Rad51b, Ndufb10, Efna1, Cul2, L3mbtl3, Igsf8, Otud5, Ccnc, Hspa1b, Tcim,
Nod1, Trpm6, Dock4, Slc49a4, Hoxb4, Mib1, Tbc1d24, Commd1, Sh3pxd2a, Slc39a8, Eif3a, Chrnd, Fer1l5, Txndc15, Cgrrf1, Saa1, Emp2, Hnrnpll, Lrrc57, Ube2v2, Hnrnpm, Tyw2, Get4, Samd9l, Wbp11,
Cfap58, Josd1, Wfdc2, Fubp1, Rpl6, Klhdc10, Tenm3, Traf5, Gsk3a, Prdm2, Rasl10b, Ndufv3, Slc6a13, Phactr4, Brcc3, Ibtk, Ppox, Rpf2, Fmo1, Lect2, Ly6g6d, 1700003F12Rik, Enpp3, Clta, Cyp2c50,
Rgs11, Tmed1, Nek8, Grn, Ppp1r15b, Rbm8a, Snx29, Slc23a4, Haspin, Pef1, Mpig6b, Vwa5a, F2rl2, Znrf3, Rbm6, Eef1akmt3, Sult1b1, Gmpr2, Mrpl15, Kcna2, Slc41a2, Gid8, Rprd1b, Kdm4a, Dgcr8,
Bst2, Clcc1, Fam193b, Gpd2, Otulin, Nt5c2, Phf21a, Sdr39u1, Clk4, Eml1, Tspyl1, Ndor1, Invs, Lrrc8a, Slmap, Alkbh8, Cnpy3, Tbx3, Sgk2, Ptprf, Klhl7, Trp53bp2, Acap3, Slc17a1, Orm2,
Crnkl1, Cel, Osr2, Synj1, Prkn, Zfp930, Bmpr1a, Ermap, Crip1, Ankrd13a, Fbxo34, Kdg4, Trnau1ap, Dock11, Ints4, Cacna1c, Wdpcp, Abca5, Atg2a, Chrna9, Dgat1, Irgm2, Gata3os, Apoh, Fbxo4,
Abca8b, Ube4a, Apela, Taf11, Ube2f, Hibch, Adcy10, Mfsd11, Bub1, A730071L15Rik, Ppp2r5e, Echdc2, Tmtc4, Gm2a, Reln, Zfp777, Prex1, Cd302, Shroom2, Csn1s1, Slc52a2, Mgll, Hpcal4, Vmn1r183, Wdr53,
Fkbp3, Ago1, Slc35e2, Nat8f3, Ythdc1, Trit1, Arpc5l, Cyp2d40, Ung, Picalm, Fam169b, Zfp703, Atg13, Vmn1r21, Htra4, Golt1b, Zfp64, Nrp1, Cops7b, Hsd17b12, Zbtb48, Hgfac, Nup214, Mx2, Gda,
Uggt2, Rbpms, Gfod1, Dnajc12, Gfm2, Taf6l, Pigc, Acp2, Ggps1, Asph, Ginm1, Fyttd1, Mrpl45, Creb3l2, Dnaaf10, Rpl4, Arhgef10, Hs2st1, Onecut3, Ctnnal1, H2az2, Pus10, Rab13, Atp1b3, Or5d36,
Cripto, Niban2, Eci2, Zfp609, Uqcc4, Rnf8, Spint4, Ltbp4, Cwf19l1, Il20, Gna12, Inpp4a, Lgmn, Crtc3, Ube3c, Cyp4a12a, Slc38a2, Smim30, Tesl1, Slc6a19, Rtl9, Srp68, Col15a1, Hscb, Asgr2,
Id2, Bet1l, Coxfa4l3, Gm10644, Ppp6r1, Zfp950, Atf6, Kctd19, Smc3, Surf1, Ces2c, Hmga1, Rpl36, Ska2, Prickle4, Zdhhc20, Zfp784, Osbpl6, Mtnd5, Mis18bp1, Or6c65, Cpsf7, Hic2, Stx12, Sumf2,
Zfp566, G6pc3, Crkl, Glyat, Jun, Cpeb2, Dkc1, Rhbdd3, Slc15a4, Slc17a9, Ptpn12, Cyp3a13, Tmem201, Trim14, Rps19, Rrn3, Serpina1e, Slc25a39, Orai1, Clec2d, H2bc7, Atp5mg, Herc1, Nup210, Arhgef12,
Ambra1, Pomt1, Anapc7, Mup6, Ferry3, Timd2, Ppp3ca, Tanc2, Akr1c18, Pcgf2, Qsox1, Enpep, Trappc1, Txnrd1, Bdnf, St7, Pappa, Sass6, Lnx1, Gria3, Kiaa0100, Macrod2, Sgf29, Txnl4a, Hspa8,
Clk1, Tent5a, Rlf, Kpna4, Uba3, Dctpp1, Uap1, Nagpa, Calr, Cnot6, Mmrn2, Ech1, Tnfsf12, A930033H14Rik, Fahd1, Pdp2, Vipas39, Morn1, Defb35, Map1lc3a, Nadk2, Sptbn4, Hyls1, Rhod, Hint2,
Gm5113, Ssx2ip, Clec3b, Fibin, Ivd, Ubc, Nsun6, Tulp4, S1pr4, Trpc4ap, Sipa1l3, Dhx32, Senp5, H2bc3, Fam90a1b, 1700064H15Rik, Dynll2, Tmem25, Mdc1, Ank1, Fstl1, Lix1l, Myo9a, Dnaaf5, Pdcd2,
Haus4, Bin1, Rassf5, Rmnd5a, Nudt2, Tex9, Dnai7, Gle1, Abhd8, Tmed2, Tbcb, Tle2, Nudc, Pah, Zswim6, Trmt10c, Sema3b, B230307C23Rik, Bambi, Cntrl, Ascc3, Fus, Usp27x, Miip, 9530068E07Rik,
Trabd2b, Lsm5, Snx2, Myh10, Nadk, Ccdc137, Slx9, Rbm15, Tmem222, Ubr7, Arrdc4, Senp2, Naa50, Peak1, Erlin2, Sp140l2, Aldh3a2, Pnp, Slc23a2, Oscp1, Aurkb, Slu7, Thoc2l, Tbl2, Tmem256,
Tmem38b, Phkb, Cited2, Mrps28, Cln5, Cfi, Tectb, Scn8a, Gm21981, Entpd8, Isca2, Mup20, Hjv, Adat2, Ugt2b35, Cd59b, Aasdh, Prdx3, Tyw5, Phf3, Atp2a2, Cldn23, Mboat7, Ergic2, Sdc4,
Zcwpw1, Nt5el, Arhgap23, Tns1, Ciao1, Celf2, Ccdc12, Ttc27, Slc22a15, Cpeb4, Cenpt, Fut10, Gm26741, Cmbl, Vwa3b, Ulk2, Cmc2, Pbld2, Sap30l, Nr1h5, Arl5b, Grsf1, Pum2, Ckap2, H2bc14,
Wasf1, Sncg, Dnajc7, Med29, Ifit1, Cdo1, Rb1cc1, Mapk1, Eps15, Hdac4, Sp5, Cdca2, Zfp367, Zfp874a, H2-T27, D030025P21Rik, U2af2, Hdac5, Nr2c1, Sertad2, Atad5, Piezo1, Setd3, Il17b, Rhpn2,
Foxp4, Xylb, Srsf9, Ahsa2, Nras, Plpp3, Bsdc1, Sin3a, Spred2, Fndc3a, Nck1, Gtf2ird1, Vgll4, Eme2, Ube2d2a, Limk2, Slc35a3, Gjb2, Traj4, Ablim2, Esd, Slc43a1, Myo18a, Insig2, Yif1b,
Nae1, Atf1, Gltpd2, Gsta4, Mcm6, Ndufa6, Actr10, Abca6, Gbp4, Msh4, Tmem165, Coq7, Coro7, Abhd17a, Fahd2a, Tmem260, Mtnd4l, Gm9776, Sh3bgrl, Ndufa2, Adgrg2, Dusp16, Nox1, Git2, Zmat1,
Traf7, Arrdc3, Echdc3, Nupr1, Mettl23, Purb, Epb41l4b, Coq10b, H2-K1, Fhip2a, Wipi2, Csk, Mast4, Klb, Slc1a5, Cisd2, Cmc4, Polr2g, Kirrel3, Dusp7, Or51i2, Gm11437, Sirt1, Taok1, Cdk5rap2,
Ralb, Qpctl, Nr1i3, Sirt5, Cyp2c38, Myo6, Hrg, Dad1, Map3k20, Upp2, Top3b, Mterf1a, Tnpo2, Foxk2, Crk, Acaa2, Fbxl12, Rps27a, Ndufaf2, Aptx, Oxnad1, Dgka, Mrpl4, Laptm4a, Ehhadh,
Plk2, Sik3, Ido2, Kdm2b, Tmem68, Ecpas, Pear1, Adam11, Tspan10, Plekhg2, Slc22a21, Osbp, Tmem41b, Ccnb1, Snrnp48, Matr3, Ivns1abp, Rap1b, Or2a51, Depdc7, Usp20, Epha2, Parva, Ece1, Noa1,
Ms4a4c, Samd4, Sybu, Lipm, Snrpd2, Ankrd28, Ints10, Cpne1, Gpr22, Echs1, Ubr5, Auts2, Zc3h7a, Pak4, Zdhhc6, Mgat5, Rbm33, Zcchc2, Lrrk1, Neurl2, Abtb2, Grap, Fam234a, Zbtb16, Kptn,
Cd14, Tom1l2, Tmc6, Anapc15, Klf9, Cep164, Nr2f1, Ilrun, 1810024B03Rik, Zfp984, Ptpn3, Gdf9, Ccr1l1, Yars2, Stk35, Apc, Cib1, Tmem120a, Fastkd5, Ankrd44, Ube2m, Ppil6, Gm826, Ssbp3, Micu1,
Rpl35, Tmem38a, Supt16, Kmt2e, Rsrc2, Bcar3, Bag3, Vps51, Wdr62, Cyth1, Arid4b, Oas1f, Tmem106a, Rsad1, Atxn7l3b, Poc1b, Kti12, Spata6, Ophn1, Zdhhc21, Fam227a, Zyx, Prmt5, Kcnn3, Exph5,
Foxg1, Rmdn1, Pfdn2, Chordc1, Mfn1, Actn3, Ppp1cc, Cycs, Hdac1, Ubap2l, Zfp808, Lamtor4, Snrnp200, Dgat2, Erap1, Camk1, Slain2, Grk2, Mesd, Vamp1, Acot12, Adck2, Man1b1, Heatr3, Kntc1,
Mpp3, Atp1b1, Eif2a, Psmb10, Msmo1, Ank3, Sdccag8, Trim6, Tlr3, Tcea1, Zfp444, Ninj1, Cd44, Kyat1, Arl6ip5, Slc10a2, Plekha3, Gcc1, Plxnd1, Tmco4, Map2k1, Itih2, Ccdc32, Myo19, Smarcd2,
Aamp, Ankrd27, Cyp51, Fabp12, Zfp120, Hsd17b8, Sdc2, Fetub, Foxk1, Tmem97, Slc39a7, Zfp953, Enkur, Neil1, Fam222b, Vhl, Azin2, Card9, Cry2, Csde1, Isg15, Sanbr, Arhgap11a, Mmp9, Dnajc14,
Vps35l, Prr13, Zfp760, Ppfia1, Ppp1r9a, Hyal3, Afg3l1, Trak2, Nkx2-6, Nsmaf, Mphosph8, Snx1, Prdx6, Pan2, Slc9d1, Adgrf1, Ube2z, Gm11146, Rdh16f1, Fcf1, Lhfpl7, Atp8b1, Grcc10, Bnip3, Tom1l1,
Arhgap18, Hyou1, Vti1b, Rita1, Med13l, Cdc25b, Gcdh, Cd320, Kcnab1, Acacb, Polr2h, Dut, Sdhaf4, Faah, Psmc4, Kpna6, Msl3l2, Anks4b, Taar8c, Sdhaf3, Smurf2, Rps14, Dpp8, Nelfb, Cd82,
Zdhhc9, Eef2, Gucd1, Ap2a2, Nxt2, Gpx4, Ppara, Iffo1, Satb2, Manf, Ighm, Rnf167, Acox2, Slc26a2, H2bc4, Smg1, Antxr2, Elof1, Hp1bp3, Bcl2l2, Herpud1, Gcfc2, Zfp574, Dcp1b, Glt8d1,
Zfp608, Fam98c, Cstdc2, Dph7, Dmxl2, Dlc1, Iglc2, Ube2s, Ifih1, Coro2b, Hars1, Cnp, Hmgn1, Kat2b, Clcn2, Rbm47, Rfc2, Pramel12, Pcdhgc3, Bok, Frmd4b, Scamp5, Atp6v1g2, H2ac20, Supt20,
Wasf2, Ip6k2, Becn1, Hypk, Psmd4, Cep112, Tnfaip8l3, Slc71a2, Lmnb2, Caml, Ambp, Zfp954, Cux1, Nudt5, Heca, Tigar, Rab6a, Slco1a7, Ssh2, Rpl13a, Ube2j1, Nme6, Lsr, Mdh1b, Pop7,
Coil, Ccnf, Cmtr1, Espl1, Trafd1, Nnt, Dph1, Abce1, Pkmyt1, Hsd17b10, Lrch3, Gm21985, Pip4p2, Depp1, Nfix, Fbrsl1, Pde6h, Fblim1, Gbp5, Ccng2, Trmt6, Safb2, Skida1, Nfkbil1, Rab27b,
Ptk2b, Socs2, Acat3, Rab11a, Elf5, Dennd10, Fezf1, D630039A03Rik, Phf20, Gpatch2, Foxn3, Tia1, Ca3, Carmil1, Phf23, Ikzf5, Pgp, Sprr2e, Mcat, Rtn4, Polr2m, Ccdc71l, Tmprss6, Atp7b, Tbc1d7,
Hbp1, Gm21974, Ifitm2, Pcdhga11, Dhx15, Eral1, Pfkfb4, Pdcd11, Pnkd, Mrtfa, Sidt1, Mrpl12, Ccdc59, Ints3, Frs2, Thumpd2, Slc25a20, L3mbtl1, Chil4, Smarce1, Spats2l, Aars2, Phkg1, Gm5617, Mrps18a,
Casp8, Spindoc, Gm10384, Prr14, Ttc36, Psma2, Eif4ebp1, Apob, Copg1, Zfp354a, Tprkb, Scaf1, Vps53, Nudcd2, Cyp2f2, Hs6st1, Adam17, Pitx3, Cyb5d2, Coa3, Aoah, Tma7, Cldn9, Dnajb4, Sult1a1,
Crygs, Wdr12, Otud7b, Acmsd, Cnot12, Amotl2, Kcnip3, H2-T10, Zfp976, Myl6, Clns1a, Bmpr2, Tnip1, Adh7, Chchd3, Phactr2, Rbm5, Agpat1, Atg9a, Serpina1c, Ndufaf5, Eya3, Ndufaf7, Dhrs7b, Asap3,
Adra2b, Pex10, Fan1, Epb41, Rnf6, Ap2s1, Nkapl, Fign, Megf11, Cdpf1, Ppp1r3c, Usp8, Denr, Hoxd9, Eef1d, Rad54l2, Pfn4, Ston1, Plppr2, Rpsa, B4galt1, Grb10, Abcc2, Grk5, Naa30,
Emd, Mfap1a, Rnaseh2a, Mcc, H2aj, Pkhd1, Bckdhb, Ankrd10, Oasl1, Ppil4, Brd10, Tmem208, Fscn3, Idi1, Unk, Kdm3a, Mrps21, Nckipsd, Tnfrsf14, Sos2, Adamts3, Nktr, Fanci, Gm49342, Hnmt,
Fgfrl1, Uqcrc1, Rbm15b, Prss8, Mup3, Ccne2, Rere, Trim24, Tmem186, Xpo6, Cish, Apobec1, Leng9, Mdh1, Pdcd10, Gm7008, Tshz2, Zfp260, Plekhf2, Fam120b, Fos, Klhl42, Pprc1, Abtb3, Nrg4,
Plxnb1, Ankhd1, Hsph1, Tm7sf2, Dus1l, Lta4h, Lmtk2, Clasp2, Atp6v0a1, Dis3l, Fabp1, Ubr2, Akt1, Lrrc27, Zswim2, Swi5, Ankrd42, Mknk2, Egln3, Glod4, G6pc1, Ddx10, Cdk14, Tnfsf13, Ang,
Atp2c1, Bloc1s2, Spg7, Bzw2, Mak, B3gnt4, Pde2a, Pknox1, 3110001I22Rik, Casp3, Wnt11, Gm26920, Xiap, Chrna2, Trmt13, Aass, Psrc1, Top2a, Rps16, Evi5, Tbk1, Chchd6, Aifm3, Zic4, Cops6,
Hnf1b, Gm9758, Egr1, Naxd, Alg14, Asb7, Tm9sf1, Zfp874b, Cdh2, Rest, Ranbp10, Shroom1, Cic, Fryl, Kif28, Oga, Prok1, Nfe2l2, Foxred1, Hmbs, Pwwp2a, Furin, Chd7, Dtx1, Gchfr,
Ushbp1, Exoc6b, Hnrnpc, Sirt7, Stxbp5l, Hes6, C2cd4a, Izumo4, Sult2a8, Poldip2, Stag2, Ppp2r3a, Elovl6, Baiap2l1, Ubr4, Rpl22, Slpi, Fmnl3, Alg11, Anapc16, Med19, Rbm39, Cks2, Pcnx3, 1810049J17Rik,
Slc4a8, Lmbr1, Prdm4, Mapk15, Supt7l, Dennd6b, Crlf2, Ctsf, Cstf2, Tmed10, Herpud2, Gnmt, Itgb3bp, Tsen15, Ppm1l, Plcg1, Impa1, Serhl, Ttpal, Wdr13, F10, Ppwd1, Rnf44, Mettl15, Palmd,
Lsm4, Enho, Map3k5, Gba1, Spef1l, Tgfb3, Cad, Vps54, Uhmk1, Dcaf11, Tex261, Aarsd1, Klhl5, Mpc2, Nek2, Rusc1, Foxp1, Stx17, Apoe, Ormdl2, Riok2, Apoc3, Eml6, Rngtt, Snai3,
Otud7a, Lman1, Arl6, Lamtor2, Zfand4, Gab3, Ccdc122, Mideas, Asf1b, Aff4, Stpg1, Acrbp, H3c2, Pim2, Acbd4, Anks3, Rps21, Utp11, Akap9, Inhbe, Mtnd1, Man2b1, Cyp2b13, Sertad1, Brpf1,
Tmem205, Tex30, Scamp1, Uqcrq, Gadd45b, Paxx, Men1, Sqstm1, Ddah1, Arfgef3, H3c1, Scoc, Rab23, Atp5mc1, Chek2, Pbld1, Hexim1, Wwp2, Epha4, Adap1, Sacs, Apbb3, Arrdc1, Fra10ac1, Cep44,
Opn1sw, Ski, Cldn3, Krit1, Fam162a, H2ac25, Lhx1, Uso1, Umod, Chd6, Hivep1, Trim23, Rabgef1, Tle4, Osbpl1a, Pik3c2g, Nkrf, Pnrc1, Hmgb2, Gemin5, Lgr4, Azgp1, Urm1, Sertad4, Sumo3,
Dguok, Kmt5a, Txnl4b, S100a1, Txndc16, Nexn, Sf1, Zfp207, Maco1, Sgms2, Det1, Lacc1, Glrx, Tedc2, Ttyh3, Dedd, Krr1, Bpifa1, Xrcc6, Pex12, Orc2, Ace, Ift80, Meig1, Ankle1,
Tpcn1, Slc19a1, Agxt2, Hibadh, Cdc50b, Ca8, Pcf11, Gabarap, Emc10, Dpyd, Pik3ca, Vps33a, Eif1, Tollip, Dgcr2, Msl3, Slc25a17, Chid1, Gpsm2, Aadac, Cwc22, Cdadc1, Bcas3, Srrm2, Mup14,
Jmjd8, Asb1, Fau, Add1, Tbrg4, Cetn2, Atosa, Pcdha6, Psat1, Zfr2, Ltk, Mpv17l2, Sacm1l, Tert, Lurap1l, Sec14l4, Gspt1, Parp16, Zfp871, Ndufb6, Atp5mc3, Pptc7, Hpx, Slc2a9, Thap4,
Spata2l, Gaa, Fzr1, Slc25a42, Pcbp4, Por, Pxdc1, Scgb1b27, Nos1ap, Lsm2, Efcab11, Timm8a1, Prdm15, Klhl18, Tymp, Nudt19, Mmab, Prdx1, Hip1r, Chd1, Rdh14, H2ac6, Tuba1b, Serpina11, Rassf1,
Arfrp1, Tob2, Socs6, Polrmt, Gtpbp1, Selp, Maml1, Fermt2, Gnptab, Ypel5, Tfeb, Ccbe1, Slc35a5, Actb, Wapl, Rgs9bp, Arf2, Senp6, Agmo, Wdr83os, Nfrkb, Trex1, Lrp1b, Dctn5, A1cf,
Sirt2, Zfp644, Usp45, Depdc5, Camsap2, Polr1a, Eapp, Eif6, Zfp1008, Mthfr, Slc25a12, Ermp1, Ddx27, Armc7, Hoxa10, Kbtbd2, Tti1, Pxn, Sema4g, Rdh9, Utp15, Cnot11, Csnk1d, Ints11, Tmem50b,
Tyw3, Mfhas1, Zfp512, Mcoln2, Acsl1, Pebp1, Clasrp, Aurkaip1, Gem, Itga2b, Lrch4, Decr1, Tpp2, Rabgap1, Nbr1, Birc2, Il1rn, Nnmt, Zfp958, Hipk2, F8, Lbhd1, Ly6e, Rnf123, Cux2,
Rigi, Sgk3, Esrra, Cenpx, Mttp, Ppp1r3g, Ptprd, Ppp1r14b, Gm11992, Hhex, Cdkn2aip, Emc9, Cnksr1, Rfx6, Tlx2, Mthfsd, Cd47, Snrpc, Slc22a28, Gm6034, Nbeal1, Wdr76, Mllt10, Armc2, Mink1,
Yars1, Fnbp4, Rpl35a, Trim39, Timm21, Abhd14a, Hbq1b, Hsp90b1, Bmal1, Rfx7, Cr1l, Lmbr1l, Cbs, Cptp, H2bc18, Bltp3a, Sall4, H2ac11, Prmt9, Nr1h3, Syde2, Eif2ak2, Acly, Mroh8, Tmem223,
Prxl2c, Rnf152, Aak1, Vwc2l, Gjb1, Aldob, Cd160, Tro, Pnisr, Srd5a1, Arhgef7, Ubr1, Cks1b, Lrsam1, Rps6kb2, Dnm3, P3h1, Prpf38b, H2-Q10, Cfap54, Psmb6, Babam1, H2bc22, H2ac23, Snrpb2,
Ext2, Tab2, Rmp64, Or1ad1, Ddit3, Kif5b, Dpp4, Slfn9, Uroc1, Eif4h, Pik3r2, Timmdc1, Ilf3, Gtf2i, Mrtfb, Ctr9, Ankrd35, Mydgf, Npc2, Adar, Riok1, Topors, Rorc, Mvb12a, Ebpl,
Pex19, Tex12, Pnpla8, Mbnl1, Bbs2, Casz1, Hal, Cacfd1, 1700018F24Rik, Tsc22d1, H2ac8, Sardh, Angpt1, Zmynd15, Dnaja1, Mtfmt, Ankra2, Slc45a3, Efemp2, Gsx1, Caprin1, Plekhf1, Nedd1, S100pbp, Ino80c,
Trmt9b, Mug1, Smc2, Atosb, Hfe, Wdfy3, Efr3a, Ccdc28b, Dpys, Pex7, Tdp2, Jade2, Eif4ebp3, Nipa2, Pcbp1, Lin52, Nxf1, Irx3, Supt5, Kdsr, Stub1, Mtnd4, Zmat5, Apoa2, Lmbrd1,
Plec, Sfmbt2, Slc10a5, Zfp599, Nudt6, Gata3, Rad23a, Thap11, Il17rc, Pdap1, Pigs, Enpp2, Alkbh6, Rnf169, Zfp106, Zfp607b, Plekhg1, Zc3h15, Tapt1, Hmmr, Cabp2, Slc12a8, Rarres1, Repin1, Snx3,
Tdp1, Capn5, Ctnna3, Pcbd2, Plcxd2, Creb3l1, Prcp, Mtpap, Mx1, Gtpbp8, Eif4g3, Slc2a4, Stim1, Afm, Palb2, Gatd1, Zfand2b, Sfmbt1, Micu3, Mtx1, Gm19684, Cyp2b9, Trim11, Polr2c, Kctd6,
Hif1a, Ly6g2, Ehd1, Suclg1, Mterf1b, Tjp1, Sec23b, Med6, Rgn, Jmjd1c, Cmip, Prpf39, Nbn, Sgpp1, Bcl2l12, Phtf1, Tlk1, Gnas, Bcs1l, Usp38, Bace1, Angel1, Crip2, Cyp2c23, Zc3h11a,
Setd6, Dmrtc1b, Gcc2, Mtf1, Dnajc19, Sfxn5, Ptpn2, Slc25a13, Zfp560, Rgmb, 1700020L13Rik, Polg, Ap3m2, Med27, Fam204a, Lrpprc, Ssr3, Dnajb5, Cyp4f13, Wfikkn2, Zfhx3, Znfx1, Ei24, Dnajc13, Tubd1

Transcription factor: Onecut1 (one cut domain, family member 1)
